# kidney atrophy

Organism: Mus musculus (genes given as human orthologs)
Source: Harmonizome dataset MPO Gene-Phenotype Associations
Set type: phenotype
Association: gene-phenotype associations from phenotyping studies of knockout mice
Measurement: association by various assays depending on phenotype

Genes (43):
- ACE (angiotensin I converting enzyme)
- ADAMTS1 (ADAM metallopeptidase with thrombospondin type 1 motif 1)
- AGA (aspartylglucosaminidase)
- AGT (angiotensinogen)
- APRT (adenine phosphoribosyltransferase)
- AQP2 (aquaporin 2)
- BMP4 (bone morphogenetic protein 4)
- C1GALT1 (core 1 synthase, glycoprotein-N-acetylgalactosamine 3-beta-galactosyltransferase 1)
- CD151 (CD151 molecule (Raph blood group))
- CD1D (CD1d molecule)
- COL4A3 (collagen type IV alpha 3 chain)
- COL4A4 (collagen type IV alpha 4 chain)
- COL4A5 (collagen type IV alpha 5 chain)
- DCN (decorin)
- DKC1 (dyskerin pseudouridine synthase 1)
- EFEMP1 (EGF-like fibulin extracellular matrix protein 1)
- G6PC1 (glucose-6-phosphatase catalytic subunit 1)
- GLIS2 (GLIS family zinc finger 2)
- GOLM1 (golgi membrane protein 1)
- GPC3 (glypican 3)
- GRHPR (glyoxylate and hydroxypyruvate reductase)
- HSPA4L (heat shock protein family A (Hsp70) member 4 like)
- HSPA5 (heat shock protein family A (Hsp70) member 5)
- LGMN (legumain)
- LRRK2 (leucine rich repeat kinase 2)
- MXI1 (MAX interactor 1, dimerization protein)
- NFAT5 (nuclear factor of activated T cells 5)
- OVOL1 (ovo like transcriptional repressor 1)
- PDSS2 (decaprenyl diphosphate synthase subunit 2)
- PTGIS (prostaglandin I2 synthase)
- PTGS2 (prostaglandin-endoperoxide synthase 2)
- REN (renin)
- RET (ret proto-oncogene)
- RRM2B (ribonucleotide reductase regulatory TP53 inducible subunit M2B)
- SALL1 (spalt like transcription factor 1)
- SLC2A9 (solute carrier family 2 member 9)
- SLC3A1 (solute carrier family 3 member 1)
- SLC4A1 (solute carrier family 4 member 1 (Diego blood group))
- SLC4A4 (solute carrier family 4 member 4)
- TCF21 (transcription factor 21)
- UOX (urate oxidase (pseudogene))
- VAMP8 (vesicle associated membrane protein 8)
- WWTR1 (WW domain containing transcription regulator 1)

Link: http://www.informatics.jax.org/searches/Phat.cgi?id=MP:0004970
